GO term: cellular response to iron ion
Species: Gallus gallus
Database: Gene Ontology annotations
Description: Any process that results in a change in state or activity of a cell (in terms of movement, secretion, enzyme production, gene expression, etc.) as a result of an iron ion stimulus.
Identifier: GO:0071281
Synonyms: cellular response to iron
Parent terms: is a response to iron ion; is a cellular response to metal ion
Aspect: biological process
Evidence codes: IEA electronic annotation

Genes annotated directly (3):
- SLC25A39 (solute carrier family 25 member 39): involved in, IEA
- BMP6 (bone morphogenetic protein 6): involved in, IEA
- B2M (beta-2-microglobulin): involved in, IEA
